Organism: Rattus norvegicus
Source: Gene Ontology annotations
Aspect: biological process
Evidence codes: IBA biological aspect of ancestor; IEA electronic annotation; ISO sequence orthology; ISS sequence or structural similarity

Genes annotated directly (5):
- Abcb11 (ATP binding cassette subfamily B member 11): involved in, ISS; ISO
- Tlcd1 (TLC domain containing 1): involved in, IBA; IEA; ISO
- Angptl3 (angiopoietin-like 3): involved in, IBA; IEA; ISO
- Tlcd2 (TLC domain containing 2): involved in, IBA; IEA; ISO
- Rcn3 (reticulocalbin 3): involved in, ISS; IEA; ISO

Genes annotated directly: acts upstream of or within, ISO (5):
- Lyst (lysosomal trafficking regulator)
- Itgb6 (integrin subunit beta 6)
- AABR07028902.1
- Tgfb1 (transforming growth factor, beta 1)
- Gpam (glycerol-3-phosphate acyltransferase, mitochondrial)

Genes annotated directly: involved in, ISO (4):
Abcg1, Apoa1, Hnf4a, Slc25a46

Genes annotated directly: involved in, IEA; ISO (7):
Abca1 Abca3 Fabp3 Lipg Osbpl10 Osbpl11 Osbpl9

GO term: phospholipid homeostasis
Any process involved in the maintenance of an internal steady state of phospholipid within an organism or cell.
Identifier: GO:0055091
Parent terms: is a lipid homeostasis
